Organism: Homo sapiens
Source: miEAA, NPInter mature

microRNAs (1):
hsa-miR-193b-3p

microRNA set: SKA3
